CDP-choline pathway
Dictyostelium discoideum, Gene Ontology annotations

The phosphatidylcholine biosynthetic process that begins with the phosphorylation of choline and ends with the combination of CDP-choline with diacylglycerol to form phosphatidylcholine.

Identifier: GO:0006657
Synonyms: Kennedy pathway; phosphatidylcholine biosynthesis from choline
Parent terms: is a phosphatidylcholine biosynthetic process
Aspect: biological process
Evidence codes: IEA electronic annotation

Genes annotated directly (1):
- DDB_G0290229 (cholinephosphate cytidylyltransferase): involved in, IEA
